Organism: Homo sapiens
Source: Harmonizome dataset COSMIC Cell Line Gene Mutation Profiles (part 2 of 2)
Set type: cell line
Association: gene-cell line associations by mutation of gene in cell line
Measurement: gene mutation by data aggregation

Genes, continued:
MTREX, MTTP, MTUS1, MTUS2, MUC1, MUC12, MUC15, MUC16, MUC17, MUC19, MUC20, MUC4, MUC5AC, MUC5B, MUC6, MXRA5, MYBL2, MYBPC2, MYC, MYCBP2, MYEF2, MYEOV, MYH1, MYH11, MYH13,
MYH14, MYH3, MYH4, MYH7B, MYH8, MYH9, MYL6B, MYLIP, MYLK, MYO10, MYO15A, MYO16, MYO18A, MYO19, MYO1C, MYO3B, MYO7B, MYOF, MYOM2, MYOM3, MYORG, MYOT, MYOZ3, MYRIP, MYT1L,
MZF1, N4BP2, NAA11, NAA25, NAA35, NAA60, NAALAD2, NACAD, NAE1, NALCN, NALF2, NAP1L2, NAP1L6P, NAPRT, NAV1, NAV2, NBEA, NBEAL1, NBPF10, NBPF20, NBR1, NCALD, NCAM1, NCAN, NCAPG2,
NCCRP1, NCEH1, NCKAP1L, NCKIPSD, NCOA1, NCOR1, NCOR2, NCR3LG1, NDC1, NDOR1, NDRG2, NDRG3, NEB, NECAB2, NECTIN1, NECTIN2, NECTIN3, NEDD9, NEFM, NEK3, NEK9, NEO1, NETO2, NEUROD1, NEXN,
NF1, NF2, NFATC2, NFIA, NFKB1, NFKBIA, NHLRC2, NHSL1, NHSL2, NIBAN1, NIBAN2, NID1, NIF3L1, NINJ1, NIPA2, NIPAL1, NIPAL3, NIPBL, NKD1, NLRP12, NLRP14, NLRP4, NLRP6, NLRP7, NLRP9,
NME7, NMNAT3, NMRAL1, NMUR2, NOAZFP, NOD1, NOD2, NOL4, NOL8, NOLC1, NOS1, NOS2, NOS3, NOSTRIN, NOTCH1, NOTCH3, NPAS2, NPAS3, NPAT, NPC1, NPTX1, NPTX2, NR1D1, NRCAM, NRF1,
NRG1, NRG2, NRIP1, NRN1, NRP2, NRXN1, NRXN2, NRXN3, NSD1, NSD2, NSF, NSMF, NT5C1A, NT5C2, NT5DC1, NTRK3, NUAK1, NUDT11, NUDT13, NUDT22, NUMA1, NUMBL, NUP133, NUP188, NUP205,
NUP210, NUP210L, NUP214, NUP37, NUP98, NUTF2, NUTM2A, NUTM2D, NWD2, NXF1, NXN, NXPE2, NXPH1, NYNRIN, OBI1, OBSCN, OCA2, ODAD2, OGFRL1, OIT3, OLFM2, OLFML2B, OLIG2, ONECUT2, OPCML,
OPRM1, OPTC, OR10G4, OR10H1, OR10J1, OR10K2, OR11H4, OR11H6, OR13F1, OR14I1, OR14K1, OR1D2, OR1M1, OR1S1, OR2AG1, OR2AT4, OR2T1, OR2T3, OR2T4, OR2W1, OR4D11, OR4F6, OR4P4, OR51E2, OR51G2,
OR51S1, OR52A5, OR52E2, OR52K1, OR52L1, OR5AR1, OR5C1, OR5H15, OR5H2, OR5K2, OR5K3, OR5K4, OR6A2, OR6Y1, OR7C1, OR7G1, OR8D2, OR8J3, OR8U3, ORC1, ORC4, ORM1, OS9, OSBPL10, OSBPL11,
OSBPL5, OSBPL6, OSBPL7, OSBPL8, OSMR, OTOG, OTOGL, OTP, OTUD4, OVCH2, OXSM, P2RX3, P4HA1, P4HB, PABPC1, PABPC4, PACS1, PACSIN2, PADI3, PAF1, PAFAH1B2, PAK5, PALLD, PALM, PALM2AKAP2,
PAMR1, PAN2, PANK1, PANX1, PAOX, PAPLN, PAPOLA, PAPPA, PAPPA2, PARD3B, PARD6A, PARM1, PARP1, PARP15, PARP9, PARVA, PASD1, PAX6, PAXIP1, PBRM1, PBX3, PBXIP1, PC, PCBP2, PCBP3,
PCDH10, PCDH15, PCDH17, PCDH9, PCDHA13, PCDHA4, PCDHAC1, PCDHB11, PCDHB13, PCDHB5, PCDHB7, PCDHB8, PCDHGA10, PCDHGB2, PCGF2, PCLO, PCMTD1, PCNT, PCNX2, PCSK5, PCSK6, PCYT1A, PDCD6IP, PDCL, PDE3A,
PDE3B, PDE4DIP, PDE7A, PDE8A, PDGFD, PDGFRA, PDIA3, PDIA5, PDIK1L, PDK1, PDLIM2, PDLIM7, PDS5A, PDS5B, PDZD2, PDZD8, PDZK1, PDZRN4, PEAK1, PEG3, PEX1, PEX11A, PEX14, PFKFB4, PFKL,
PFKM, PFKP, PGAP2, PGGHG, PGK2, PGM3, PGM5, PHEX, PHF11, PHF13, PHF14, PHF19, PHF2, PHF8, PHKA1, PHKA2, PHLDB1, PHLDB2, PHLPP1, PHRF1, PHTF1, PHTF2, PI15, PICALM, PIDD1,
PIEZO2, PIF1, PIGG, PIGQ, PIGR, PIGV, PIGZ, PIK3CA, PIK3CD, PIK3R4, PIK3R5, PIKFYVE, PIP5K1B, PISD, PITRM1, PIWIL1, PIWIL4, PKD1L2, PKDCC, PKDREJ, PKHD1L1, PKN1, PKN3, PKNOX2, PKP4,
PLA2G3, PLA2G4A, PLA2R1, PLAA, PLAGL1, PLAGL2, PLAT, PLB1, PLBD2, PLCB1, PLCB4, PLCD3, PLCG2, PLCH1, PLD1, PLEC, PLEKHA4, PLEKHA5, PLEKHA6, PLEKHG3, PLEKHG6, PLEKHG7, PLEKHH2, PLEKHM2, PLOD1,
PLOD3, PLSCR5, PLVAP, PLXNA1, PLXNA2, PLXNA3, PLXNA4, PLXNB1, PLXNB2, PLXNB3, PMM1, PMPCB, PNCK, PNLIPRP3, PNMA2, PNMA8B, PNPLA8, POC1B, POC5, PODXL, POGZ, POLE, POLM, POLR1B, POLR1F,
POLR1G, POLR2A, POLR3A, POLRMT, POM121L4P, POP1, POSTN, POTEA, POTEC, POTED, POTEF, POTEH, POTEI, POU3F4, POU4F3, POU5F1B, POU5F2, POU6F1, PPARD, PPARGC1B, PPFIA2, PPHLN1, PPIC, PPIE, PPIL4,
PPL, PPM1A, PPM1B, PPM1E, PPP1R10, PPP1R12C, PPP1R13B, PPP1R26, PPP1R3G, PPP2R3A, PPP3R1, PPP3R2, PPP4R1L, PPP4R4, PPP5C, PPP6R1, PRAMEF10, PRAMEF12, PRDM11, PRDM14, PRDM16, PRDM2, PRDM5, PRDM7, PRDM8,
PREPL, PREX2, PRICKLE1, PRICKLE3, PRIMPOL, PRKAA2, PRKAG2, PRKAR2B, PRKD1, PRKDC, PRKG2, PRMT1, PRMT2, PRMT6, PRMT9, PROCR, PRODH2, PROKR1, PROM1, PROX1, PROX2, PRP4K, PRPF38B, PRPF40B, PRPF6,
PRPS1L1, PRPS2, PRPSAP1, PRR11, PRR14L, PRR15, PRR19, PRR5L, PRRC1, PRRC2A, PRRC2B, PRRC2C, PRRT4, PRSS1, PRSS12, PRSS53, PRTG, PRUNE2, PRX, PSAP, PSD, PSD3, PSEN1, PSG1, PSG6,
PSIP1, PSMB8, PSMC1, PSMC3IP, PSMD13, PSME4, PSMF1, PSPC1, PTBP1, PTCH2, PTCHD3, PTGDR, PTGFR, PTK2, PTK7, PTMS, PTPN11, PTPN12, PTPN14, PTPN23, PTPRB, PTPRD, PTPRE, PTPRF, PTPRM,
PTPRN, PTPRS, PTPRU, PTPRZ1, PUDP, PUF60, PURG, PUS7L, PVR, PVRIG, PWP1, PWWP2A, PWWP3B, PXDNL, PXK, PXN, PYGB, PYM1, PYY, QRICH2, QSER1, QSOX1, R3HDM2, RAB11FIP2, RAB11FIP3,
RAB11FIP4, RAB19, RAB32, RAB34, RAB3GAP2, RAB4B, RAB6B, RABEP1, RABGAP1L, RABGEF1, RABL6, RAD21L1, RAD23B, RAD51AP2, RAD51B, RAD54L2, RAE1, RAET1G, RAG1, RAI2, RALGAPA1, RALGAPB, RANBP2, RANBP6, RAPGEF1,
RAPGEF2, RARB, RASA2, RASA4, RASAL1, RASD2, RASGRF1, RASSF7, RASSF9, RAVER1, RBAK, RBBP6, RBM12B, RBM14, RBM15B, RBM19, RBM4, RBM44, RBM45, RBM47, RBMX2, RBP3, RBP4, RBPJL, RECQL4,
RECQL5, REG3A, RELCH, RELT, REM2, REN, RERE, RETREG3, REV1, REV3L, REXO2, RFC3, RFX4, RFX5, RGMA, RGPD3, RGPD4, RGS12, RGS22, RGS3, RGS6, RGS7, RHBDD1, RHBDL3, RHOG,
RIBC2, RIC1, RIC3, RIC8B, RIF1, RIMBP2, RIMBP3, RIMS1, RIMS2, RIN2, RIN3, RIPK2, RLBP1, RMI1, RNF10, RNF123, RNF135, RNF145, RNF152, RNF207, RNF216, RNF31, RNF34, RNF38, RNF43,
RNF6, RNLS, RNPEP, RNPEPL1, ROBO1, ROBO3, ROCK1, ROS1, RP1, RP1L1, RPA3, RPH3A, RPL10A, RPL13A, RPL22, RPL26, RPL6, RPS6KA4, RPS6KA5, RPS6KB1, RPS6KC1, RPSA, RPTOR, RRAGC, RRP9,
RSPH1, RSPH4A, RSRC2, RTKN2, RTL1, RTL3, RTN4R, RTP1, RTP4, RTTN, RUFY3, RUSC2, RXFP1, RYR1, RYR3, S100A3, S1PR2, S1PR3, SACK1B, SACK1F, SACS, SAE1, SAG, SALL2, SAMD9,
SAMM50, SARM1, SARNP, SASH1, SASS6, SATB2, SBF1, SBF2, SCAF1, SCAF8, SCAP, SCARA3, SCFD1, SCMH1, SCN10A, SCN1A, SCN2A, SCN3A, SCN7A, SCN8A, SCN9A, SCRN3, SCRT1, SCUBE1, SCYL1,
SCYL3, SDHA, SDK1, SDK2, SDR9C7, SEC14L4, SEC16A, SEC23B, SEC24A, SEC24B, SEC24C, SEC24D, SEC31A, SECTM1, SEL1L2, SEL1L3, SELENBP1, SEMA4G, SEMA5A, SEMA6B, SENP5, SENP6, SEPTIN4, SEPTIN6, SERAC1,
SERPINA10, SERPINA3, SERPINA7, SERPINE1, SERPINF1, SETBP1, SETD1B, SETD5, SETDB1, SEZ6, SF3A1, SFMBT2, SFRP1, SFRP4, SFXN1, SFXN5, SGIP1, SGMS2, SGSM1, SH2B1, SH3BP5, SH3BP5L, SH3RF3, SH3TC2, SHANK2,
SHANK3, SHISA6, SHOX2, SHPK, SHPRH, SHTN1, SIDT2, SIGLEC12, SIK2, SIKE1, SIPA1L3, SIRAL2, SIRPB1, SIRPG, SIX2, SKIL, SLC12A2, SLC12A3, SLC12A4, SLC12A7, SLC12A8, SLC12A9, SLC14A2, SLC15A4, SLC15A5,
SLC16A1, SLC16A6, SLC17A1, SLC17A5, SLC19A1, SLC22A11, SLC22A3, SLC22A7, SLC23A2, SLC24A3, SLC25A15, SLC25A19, SLC25A3, SLC26A4, SLC26A7, SLC27A1, SLC28A1, SLC28A2, SLC28A3, SLC2A14, SLC2A4, SLC2A5, SLC2A7, SLC30A1, SLC31A2,
SLC32A1, SLC34A2, SLC35A2, SLC35B4, SLC38A2, SLC39A1, SLC39A10, SLC39A3, SLC39A5, SLC3A2, SLC41A1, SLC44A2, SLC44A3, SLC44A4, SLC45A2, SLC45A3, SLC4A11, SLC4A2, SLC4A7, SLC5A4, SLC6A11, SLC6A15, SLC6A7, SLC71A2, SLC7A1,
SLC7A10, SLC7A13, SLC7A4, SLC8A1, SLC8A2, SLC9A1, SLC9A2, SLC9A4, SLC9A5, SLC9C1, SLCO1A2, SLCO1B1, SLCO1B7, SLCO2A1, SLCO5A1, SLF2, SLIT1, SLIT2, SLIT3, SLITRK1, SLITRK2, SLK, SLX4, SMAP1, SMARCA2,
SMARCAD1, SMARCC2, SMARCD3, SMC2, SMC3, SMC5, SMCR8, SMG7, SMPD3, SMPDL3A, SMTNL1, SMU1, SMYD3, SNAP25, SNRNP200, SNRPA, SNRPA1, SNRPN, SNX14, SNX19, SNX32, SNX33, SNX9, SOAT1, SOCS5,
SORBS2, SORCS1, SORCS2, SOST, SOX1, SOX13, SOX30, SOX4, SOX6, SOX9, SP1, SP7, SPAG11B, SPAG17, SPATA31A6, SPATA31F2P, SPATS2L, SPDYE3, SPECC1, SPECC1L, SPEF2, SPEG, SPG7, SPHKAP, SPIC,
SPICE1, SPINK5, SPINT1, SPIRE2, SPNS2, SPOCK2, SPRYD4, SPRYD7, SPTA1, SPTAN1, SPTB, SPTBN2, SPTBN5, SPTLC2, SQLE, SQOR, SRBD1, SRCAP, SRD5A3, SREBF1, SRGAP1, SRI, SRPK2, SRPX2, SRRM2,
SRRT, SSBP3, SSTR1, SSTR4, SSTR5, SSU72, SSX5, ST13, ST14, ST3GAL6, ST6GAL2, ST8SIA6, STAB2, STAG1, STAM, STAMBPL1, STAR, STARD7, STARD8, STARD9, STAT3, STAU2, STEAP1, STEAP1B, STIM2,
STING1, STK26, STK32B, STK40, STMN1, STMN4, STON2, STOX1, STRADA, STRBP, STRC, STRN3, STUB1, SULT1A1, SULT1B1, SUN2, SUN5, SUPT6H, SUV39H1, SUV39H2, SVEP1, SVIL, SYCE2, SYCP1, SYCP2,
SYDE2, SYN3, SYNDIG1, SYNE1, SYNE2, SYNE3, SYNPO, SYT15, TAAR2, TAAR6, TAAR8, TACC1, TACC2, TACR3, TADA2B, TAF15, TAF4B, TAF6, TAL1, TANGO6, TAOK1, TAPT1, TARBP2, TARS2, TAS1R3,
TAS2R1, TAS2R10, TAS2R3, TAS2R4, TAS2R50, TBC1D1, TBC1D15, TBC1D19, TBC1D25, TBC1D31, TBC1D5, TBC1D8B, TBC1D9, TBCE, TBCK, TBL3, TBX15, TBX5, TCEAL8, TCF25, TCF4, TCHP, TCP11L2, TDP2, TDRD3,
TDRD6, TEAD2, TECPR2, TECTA, TEK, TENM2, TENM4, TENT4B, TEP1, TET1, TET2, TET3, TEX15, TEX35, TEX9, TFAM, TFAP2C, TFE3, TFIP11, TFPI2, TG, TGFB1, TGM1, THAP6, THBD,
THBS2, THBS4, THEMIS, THOC2, THSD7B, THUMPD3, THY1, THYN1, TICAM1, TIGD3, TIGD7, TIMD4, TIMM44, TJP2, TKT, TLCD5, TLE2, TLE3, TLE4, TLL1, TLL2, TLN1, TLN2, TLR10, TLR5,
TLR9, TM4SF4, TM6SF1, TMC1, TMC3, TMCO4, TMED4, TMED7, TMEM116, TMEM117, TMEM130, TMEM132A, TMEM132D, TMEM156, TMEM168, TMEM183A, TMEM200A, TMEM201, TMEM212, TMEM39B, TMEM53, TMEM61, TMEM80, TMEM81, TMEM87A,
TMEM97, TMOD2, TMPPE, TMPRSS11E, TMPRSS5, TMPRSS6, TMPRSS7, TMTC4, TMUB1, TMX2, TNC, TNFAIP3, TNFAIP8, TNFRSF11B, TNFRSF14, TNFRSF8, TNFRSF9, TNFSF12, TNFSF12-TNFSF13, TNFSF13, TNKS, TNN, TNNI3, TNNT1, TNPO3,
TNR, TNRC6C, TNXB, TOM1, TOP2A, TOP2B, TOR1B, TOX4, TP53, TP53BP1, TP53I13, TP53RK, TPH1, TPO, TPTE, TPTE2, TRAF2, TRAF3IP2, TRAF7, TRAK1, TRANK1, TRAPPC10, TRAPPC12, TRAPPC2, TRAPPC8,
TRAPPC9, TREH, TRIB2, TRIB3, TRIM11, TRIM21, TRIM39, TRIM41, TRIM42, TRIM46, TRIM47, TRIM55, TRIM64C, TRIM66, TRIM71, TRIO, TRIOBP, TRIP11, TRIP4, TRMT10A, TRPA1, TRPC5, TRPM1, TRPM2, TRPM4,
TRPV5, TRRAP, TSC2, TSHR, TSHZ2, TSHZ3, TSNAXIP1, TSPAN10, TSPAN8, TSPAN9, TSPYL5, TSSK1B, TTBK1, TTC13, TTC21A, TTC23, TTC28, TTC3, TTC39B, TTC7B, TTC9C, TTK, TTLL10, TTLL4, TTLL5,
TTN, TUBA3C, TUBB1, TUBB2B, TUBB3, TUBB4B, TUBB7P, TUBB8, TUBGCP2, TUBGCP6, TUSC3, TUT4, TXNDC11, TXNDC9, TXNRD1, TYW1, U2SURP, UBA1, UBA52, UBAC1, UBASH3A, UBC, UBE2D3, UBE3A, UBE3C,
UBL4B, UBP1, UBQLN3, UBR1, UBR3, UBR5, UGCG, UGGT2, UGT2B11, UGT2B28, UGT8, ULK1, UMOD, UNC13C, UNC5B, UNC80, UNC93A, UPF1, UPF3A, UPP2, UQCRC1, UROC1, USF3, USO1, USP1,
USP13, USP20, USP25, USP3, USP31, USP34, USP35, USP46, USP53, USP6, USP7, USP9X, USPL1, UTP14A, UTRN, UVRAG, VAC14, VAMP3, VANGL1, VARS1, VASH1, VAV3, VAX1, VCAM1, VCAN,
VCF2, VCP, VEZF1, VIPAS39, VIRMA, VMA22, VPS13C, VPS13D, VPS35, VPS36, VPS41, VPS8, VRK2, VSIG1, VSTM2A, VWA2, VWA5B1, VWA5B2, VWDE, VWF, WASF3, WASHC4, WASL, WBP4, WDFY4,
WDR12, WDR13, WDR19, WDR20, WDR25, WDR33, WDR36, WDR45, WDR5, WDR6, WDR87, WEE1, WHAMM, WHRN, WIPF1, WIPI1, WIZ, WNK1, WNK3, WNK4, WNT10A, WNT3A, WNT7A, WRNIP1, WSCD1,
WWC2, WWC3, WWOX, XAB2, XDH, XIAP, XIRP1, XKR4, XKRX, XPC, XPNPEP2, XPO5, XPO7, XRN1, XYLT2, YEATS2, YIF1A, YIPF2, YLPM1, YME1L1, YTHDC2, YWHAE, ZAP70, ZAR1, ZBTB17,
ZBTB20, ZBTB32, ZBTB39, ZBTB4, ZBTB41, ZBTB47, ZBTB48, ZBTB7C, ZBTB8A, ZBTB8B, ZC3H12B, ZC3H12D, ZC3H13, ZC3H7B, ZC3H8, ZC3HAV1, ZCCHC14, ZCCHC8, ZCWPW1, ZDHHC15, ZDHHC8, ZEB2, ZFAND5, ZFAT, ZFC3H1,
ZFHX3, ZFHX4, ZFP62, ZFP64, ZFPL1, ZFPM2, ZFYVE1, ZFYVE27, ZFYVE28, ZHX1, ZHX2, ZIC3, ZIK1, ZIM2, ZKSCAN2, ZMAT1, ZMAT2, ZMIZ1, ZMYM3, ZMYND15, ZNF106, ZNF138, ZNF14, ZNF148, ZNF157,
ZNF169, ZNF175, ZNF181, ZNF19, ZNF2, ZNF208, ZNF212, ZNF215, ZNF217, ZNF219, ZNF221, ZNF24, ZNF248, ZNF251, ZNF257, ZNF266, ZNF267, ZNF28, ZNF281, ZNF285, ZNF296, ZNF3, ZNF326, ZNF33B, ZNF341,
ZNF347, ZNF35, ZNF354C, ZNF358, ZNF385D, ZNF395, ZNF404, ZNF407, ZNF419, ZNF423, ZNF425, ZNF438, ZNF44, ZNF443, ZNF462, ZNF470, ZNF480, ZNF483, ZNF512B, ZNF514, ZNF518B, ZNF528, ZNF536, ZNF543, ZNF549,
ZNF561, ZNF567, ZNF568, ZNF573, ZNF574, ZNF583, ZNF589, ZNF599, ZNF618, ZNF621, ZNF626, ZNF627, ZNF629, ZNF644, ZNF672, ZNF695, ZNF697, ZNF704, ZNF707, ZNF708, ZNF71, ZNF713, ZNF716, ZNF775, ZNF778,
ZNF780B, ZNF787, ZNF8, ZNF800, ZNF804A, ZNF804B, ZNF813, ZNF831, ZNF836, ZNF860, ZNF875, ZNF92, ZNRF3, ZP1, ZP4, ZRANB1, ZRSR2, ZSCAN5B, ZSWIM4, ZSWIM5, ZW10, ZXDB

Set: RKO
